eye pigment biosynthetic process (GO:0006726)
Homo sapiens, miEAA, GO Annotations indirect mature

microRNAs (2):
hsa-miR-330-5p hsa-miR-148b-3p
